Langer Mesomelic Dysplasia
Rattus norvegicus, Rat Genome Database disease ontology annotations

Identifier: DOID:9005842
Synonyms: Dyschondrosteosis Homozygous; Langer Mesomelic Dwarfism; Langer mesomelic dyspalsia; LANGER MESOMELIC DYSPLASIA SYNDROME; Langer type of mesomelic dwarfism; LMD
Parent terms: is a Growth Disorders; is a Mesomelic Dysplasia
Evidence codes: ISO sequence orthology

Genes annotated directly (1):
- Shox1 (SHOX homeobox 1): ISO from CTD; ISO from OMIM; ISO from ClinVar PMID:11735031
